Transcription factor: ZNF552 (zinc finger protein 552)
Species: Homo sapiens
Database: ChEA3 tissue library, other lower GI
Content: genes co-expressed with the factor in samples of this tissue

Co-expressed genes (300):
RPS6KA5, RHEX, LIMS3, NECTIN4, ZNF814, ZNF611, ICA1, EXPH5, ZNF442, C8orf34, PCBD2, GSTO2, TMEM154, ALDH6A1, KCNB1, SCGB2A2, HNRNPA1P54, MAP7, TSPAN10, GALR1, ARSD, FAAH2, ZMYND8, PAAF1, BASP1P1,
ZNF844, KAAG1, PRRG4, ARG2, HOMER2, ZNF527, TNFRSF10A, ENTPD3, ARHGEF35, GPAA1P2, PER2, ZNF26, PPP1R9A, HINFP, HRH1, ZNF791, MARVELD2, PRKX, KCNJ14, SPAG1, SAG, C12orf60, NPFFR1, SYTL3, RORC,
ZNF321P, RGS6, ESYT3, MUC20, FAM47E, ZNF101, LIMS4, SKAP1, MCPH1, USP8, TMPRSS13, SIGLEC8, LRRC36, ZNF44, ZNF273, ZNF765, ATXN3, ZNF701, DNAJC15, GABPB2, CHST6, C6orf141, FBXL2, LRRC8E, NWD1,
ZNF506, SRD5A3, ANKRD20A3P, FAM177A1, BSPRY, FBXL20, PLCB4, TLR5, ZNF234, C4BPB, ARHGEF28, FRMD4B, TMEM161B, RASEF, SHTN1, CD200, FAM221A, CCDC122, RDH16, GOLGA2P5, RP11-10O17.1, CECR2, ANKRD12, BBOF1, YIPF4,
PCED1B, ZNF486, GLB1L3, NCMAP, LIN52, ADCY2, MPV17L, CFAP299, DNAH11, SSTR2, DRC9, PLPP2, ABHD11, BICDL2, KCNC4, MTHFD2L, CFAP251, ESR2, TMEM265, CDKAL1, LARP1B, CASP8, C2CD4B, ARL17B, ZNF383,
HOXB7, BCL7A, ARHGEF38, SPTLC3, LRRC57, KIF6, TLL2, MLANA, CACNA1A, KLRD1, RP11-1348G14.1, ADGRF1, TPD52L1, PDE6A, CTD-2026D20.3, MAGIX, RP11-74M13.4, ORMDL2, ZCCHC2, TNFSF10, ZNF471, CCDC30, ZSCAN5A, C19orf33, POU5F1B,
AC063976.7, ZNF302, PNPT1, AP1S3, EPB41L4A, LRRC74B, MYO5C, MOCOS, PRMT9, HELB, ANKRD37, SCGB2A1, ZNF600, BDP1, SYNE4, MTRNR2L4, RP11-709A23.2, CHRM5, ARHGAP8, ZNF7, ADGB, CCDC125, PAPSS1, TUBD1, TMEM192,
SFTA2, WHAMMP3, SUZ12P1, SPICE1, FGD4, TRIM72, ZNF891, ISG20, WDR93, MGST2, IPO5P1, CEP76, OLA1P3, AL928654.7, TEC, TOP6BL, SLC60A1, ANKRD36C, DNAH5, ANKRD36B, ZNF268, RASGRP3, MTA3, ZC3HAV1, CNKSR3,
TOGARAM2, ZNF713, C2orf92, ZNF620, PATJ, LRRC69, STX17, ILDR1, RP11-515E23.1, MAS1, ANKUB1, NOXA1, SLC2A9, GTF2IP7, ALG11, CMYA5, C11orf52, ANKRD18A, ZNF562, OTUD7B, RAB11FIP4, HOXB6, ZNF665, CFAP107, GCNA,
RNPC3, HTN3, TUT7, SLPI, OR2A4, GATAD1, HSPA4L, LRP2BP, JHY, ATP6V1C2, CFAP61, PCDHB1, SVIP, PROSER2, HEBP2, EPPIN, ZNF875, ZBTB25, LRTOMT, DIPK1B, CCDC191, PPP1R36, ZC3H6, KLK11, MT1F,
GCNT2, SRGAP3, NPAP1P2, DNAJB13, RP11-544M22.13, AL356053.1, ZSCAN31, SMIM22, ERC2, CHAF1B, MYLK3, APOL1, UBE2Q2P2, MAPKAPK5, ZNF431, PHYHIPL, ZNF226, NUGGC, STX19, SLC19A4P, LETM2, MOGAT1, BACE2, NCALD, RP11-38O23.4,
SLC34A2, ZNF347, KRTCAP3, ECT2L, PTGR2, DTNB, PGBD4, OTUD6A, SERPINA10, BET1, EDRF1, ODF2L, STK33, MNAT1, C6orf163, ZNF652, POLN, PRRG2, CA5B, NAT16, UCP2, SLTM, FRMPD2, GDPGP1, ZNF430
